microRNA set: NAD(P)+ transhydrogenase activity (GO:0008746)
Species: Mus musculus
Database: miEAA, GO Annotations indirect mature

microRNAs (2):
- mmu-miR-335-3p
- mmu-miR-466l-3p
